Organism: Danio rerio
Source: Alliance of Genome Resources disease annotations
Evidence codes: IEA electronic annotation

Associated genes (5):
- ssuh2.4 (ssu-2 homolog, tandem duplicate 4): implicated via orthology, IEA based on Ssu2 (Mmu)
- ssuh2.1 (ssu-2 homolog, tandem duplicate 1): implicated via orthology, IEA based on Ssu2 (Mmu)
- ssuh2.3 (ssu-2 homolog, tandem duplicate 3): implicated via orthology, IEA based on Ssu2 (Mmu)
- ssuh2.2 (ssu-2 homolog, tandem duplicate 2): implicated via orthology, IEA based on Ssu2 (Mmu)
- ssuh2rs1 (ssu-2 homolog, related sequence 1): implicated via orthology, IEA based on Ssu2 (Mmu)

Further genes annotated to more specific terms (2):
vps4b, smoc2

Disease: dentin dysplasia
A teeth hard tissue disease characterized by presence of normal enamel but atypical dentin with abnormal pulpal morphology.
Identifier: DOID:701
Synonyms: anomalous dysplasia of dentin; dentinal dysplasia; dentin dysplasias
Parent terms: is a teeth hard tissue disease; is a Tooth Abnormalities
Child terms with annotated genes: dentin dysplasia type IA (1); dentin dysplasia type IB (1); dentin dysplasia type IC (5)
